ehd2
Homo sapiens, Harmonizome dataset GeneRIF Biological Term Annotations

EH-domain containing 2. This gene encodes a member of the EH domain-containing protein family. These proteins are characterized by a C-terminal EF-hand domain, a nucleotide-binding consensus site at the N terminus and a bipartite nuclear localization signal. The encoded protein interacts with the actin cytoskeleton through an N-terminal domain and also binds to an EH domain-binding protein through the C-terminal EH domain. This interaction appears to connect clathrin-dependent endocytosis to actin, suggesting that this gene product participates in the endocytic pathway. [provided by RefSeq, Jul 2008] (NCBI Entrez Gene Database, 30846)

Set type: biological term
Association: gene-biological term associations from literature-supported statements describing functions of genes
Measurement: association by literature curation

Genes (10):
EHBP1, EHD1, EHD2, EHD3, EHD4, MYOF, NEK3, RAC1, SLC2A4, VAV1
